# Activation of caspases through apoptosome-mediated cleavage

Organism: Rattus norvegicus
Source: Reactome, Enrichment Map gene sets
Note: members projected from human orthologs

Genes (8):
- Cycsl3 (cytochrome c, somatic like 3)
- Casp7 (caspase 7)
- Casp3 (caspase 3)
- Cycs (cytochrome c, somatic)
- Apaf1 (apoptotic peptidase activating factor 1)
- Cycsl2 (cytochrome c, somatic like 2)
- Casp9 (caspase 9)
- Xiap (X-linked inhibitor of apoptosis)

Identifier: 10184301
